Gene set: microdeletion
Species: Homo sapiens
Database: Harmonizome dataset GeneRIF Biological Term Annotations
Set type: biological term
Association: gene-biological term associations from literature-supported statements describing functions of genes
Measurement: association by literature curation

Genes (78):
- AFF3 (ALF transcription elongation factor 3)
- ALDH18A1 (aldehyde dehydrogenase 18 family member A1)
- ANKRD11 (ankyrin repeat domain 11)
- ASPA (aspartoacylase)
- AZF1
- BRCA1 (BRCA1 DNA repair associated)
- CALCA (calcitonin related polypeptide alpha)
- CREBBP (CREB binding lysine acetyltransferase)
- CYP17A1 (cytochrome P450 family 17 subfamily A member 1)
- CYP26B1 (cytochrome P450 family 26 subfamily B member 1)
- DEL7Q11.23 (Chromosome 7q11.23 deletion syndrome, distal, 1.2Mb)
- DISP1 (dispatched RND transporter family member 1)
- DLG1 (discs large MAGUK scaffold protein 1)
- ELN (elastin)
- ERG (ETS transcription factor ERG)
- EVX2 (even-skipped homeobox 2)
- EXOC6B (exocyst complex component 6B)
- FBXO28 (F-box protein 28)
- FMR1 (fragile X messenger ribonucleoprotein 1)
- FOXL2 (forkhead box L2)
- GLRA1 (glycine receptor alpha 1)
- GNAS (GNAS complex locus)
- GRIN2A (glutamate ionotropic receptor NMDA type subunit 2A)
- GSTP1 (glutathione S-transferase pi 1)
- HBA2 (hemoglobin subunit alpha 2)
- HOXD13 (homeobox D13)
- HOXD9 (homeobox D9)
- IKZF1 (IKAROS family zinc finger 1)
- LAMP2 (lysosome associated membrane protein 2)
- LGI1 (leucine rich glioma inactivated 1)
- LYL1 (LYL1 basic helix-loop-helix family member)
- MACROD2 (mono-ADP ribosylhydrolase 2)
- MAPK1 (mitogen-activated protein kinase 1)
- MAPT (microtubule associated protein tau)
- MBD5 (methyl-CpG binding domain protein 5)
- MIR204 (microRNA 204)
- MIR424 (microRNA 424)
- MT-ATP6 (mitochondrially encoded ATP synthase 6)
- MT-CO3 (mitochondrially encoded cytochrome c oxidase III)
- NF1 (neurofibromin 1)
- NRSN2 (neurensin 2)
- NSD1 (nuclear receptor binding SET domain protein 1)
- OPA1 (OPA1 mitochondrial dynamin like GTPase)
- PAK2 (p21 (RAC1) activated kinase 2)
- PHF6 (PHD finger protein 6)
- PKD1 (polycystin 1, transient receptor potential channel interacting)
- PML (PML nuclear body scaffold)
- PTCH1 (patched 1)
- PTHLH (parathyroid hormone like hormone)
- PTPRD (protein tyrosine phosphatase receptor type D)
- PURA (purine rich element binding protein A)
- RALGAPA1 (Ral GTPase activating protein catalytic subunit alpha 1)
- RNF135 (ring finger protein 135)
- ROR2 (ROR family WNT receptor 2)
- RPGR (retinitis pigmentosa GTPase regulator)
- RUNX1 (RUNX family transcription factor 1)
- SATB2 (SATB homeobox 2)
- SCN1A (sodium voltage-gated channel alpha subunit 1)
- SETBP1 (SET binding protein 1)
- SGCE (sarcoglycan epsilon)
- SHANK3 (SH3 and multiple ankyrin repeat domains 3)
- SKI (SKI proto-oncogene)
- SOX12 (SRY-box transcription factor 12)
- SPINK1 (serine peptidase inhibitor Kazal type 1)
- SPPL2A (signal peptide peptidase like 2A)
- STS (steroid sulfatase)
- STX16 (syntaxin 16)
- SUMO3 (small ubiquitin like modifier 3)
- SYK (spleen associated tyrosine kinase)
- TBX2 (T-box transcription factor 2)
- TBX4 (T-box transcription factor 4)
- TMPRSS2 (transmembrane serine protease 2)
- TSC2 (TSC complex subunit 2)
- TWIST1 (twist family bHLH transcription factor 1)
- UBE3A (ubiquitin protein ligase E3A)
- USP9Y (ubiquitin specific peptidase 9 Y-linked)
- VEGFA (vascular endothelial growth factor A)
- ZNF778 (zinc finger protein 778)
